Organism: Homo sapiens
Source: Gene Ontology annotations
Aspect: biological process
Evidence codes: IDA direct assay; IMP mutant phenotype

Genes annotated directly (5):
- CTTNBP2NL (CTTNBP2 N-terminal like): acts upstream of or within, IMP PMID:24218568
- MIR185 (microRNA 185): involved in, IMP (has input ABCC1; causally upstream of negative regulation of xenobiotic detoxification by transmembrane export across the plasma membrane; part of negative regulation of response to drug) PMID:27906433
- MIR34A (microRNA 34a): acts upstream of, IDA PMID:28073349
- OSR1 (odd-skipped related transcription factor 1): involved in, IDA (has input creatine) PMID:25531585
- STK39 (serine/threonine kinase 39): involved in, IDA (has input creatine) PMID:25531585

Further genes annotated to more specific terms (119):
ADAM23, AGT, AKT1, AKT2, ANK3, APPL2, ARL6IP5, ATP1A2, BIN1, CACNA1F, CALCA, CALM1, CALM2, CALM3, CAMK2D, CARTPT, CAV1, CAV3, CBARP, CERS1, CLDN3, COMMD1, CRBN, CRHR1, CTNND1,
DDI2, ENPP1, EPO, FKBP1B, FMR1, GOPC, GPR35, GRB10, GSK3A, GSTO1, HAMP, IL1B, INPP5K, IRS2, ISCU, KCNE1, KCNE2, KCNE3, KCNE5, KCNH2, KCNQ1, KCNRG, LEP, LGI1, MCUB,
MIR1-1, MIR103A1, MIR107, MIR129-1, MIR133A1, MIR133B, MIR143, MIR186, MIR192, MIR200C, MIR208A, MIR208B, MIR212, MIR24-1, MIR26A1, MIR29B1, MIR30D, MIR326, MIR328, MIR34B, MIR448, MIR451A, MIR495, MIR499A, MIR508,
MIR873, MIR9-1, MMP9, NEDD4, NEDD4L, NOS1, NTSR1, OAZ1, OAZ2, OAZ3, PCSK9, PEA15, PID1, PLN, PPP3CA, PPP3CB, PPP3CC, PPP3R1, PPP3R2, PRKCB, PRKCE, RGS2, RGS4, SELENOS, SESTD1,
SIRT6, SLC26A5, SLC30A1, SLC43A1, SLC43A2, SLN, TCAF2, TGFB1, THBS1, TLR9, TMBIM6, TNF, UBQLN1, UBR3, UCP2, VDAC1, WWP2, YWHAE, YWHAQ

GO term: negative regulation of transmembrane transport
Any process that stops, prevents, or reduces the frequency, rate or extent of the directed movement of a solute from one side of a membrane to the other.
Identifier: GO:0034763
Synonyms: down regulation of transmembrane transport; down-regulation of transmembrane transport; downregulation of transmembrane transport; negative regulation of membrane transport
Parent terms: is a regulation of transmembrane transport; is a negative regulation of cellular process; is a negative regulation of transport
Regulates: negatively regulates transmembrane transport
Child terms with annotated genes: negative regulation of L-glutamate import across plasma membrane (2); negative regulation of long-chain fatty acid import across plasma membrane (4); negative regulation of D-glucose transmembrane transport (20); negative regulation of monoatomic ion transmembrane transport (79); negative regulation of glycine import across plasma membrane (2); negative regulation of polyamine transmembrane transport (3); negative regulation of L-leucine import across plasma membrane (2); negative regulation of xenobiotic detoxification by transmembrane export across the plasma membrane (13); negative regulation of phosphate transmembrane transport (1)
